Gene set: nlgn3
Organism: Homo sapiens
Source: Harmonizome dataset GeneRIF Biological Term Annotations
Set type: biological term
Association: gene-biological term associations from literature-supported statements describing functions of genes
Measurement: association by literature curation
neuroligin 3. This gene encodes a member of a family of neuronal cell surface proteins. Members of this family may act as splice site-specific ligands for beta-neurexins and may be involved in the formation and remodeling of central nervous system synapses. Mutations in this gene may be associated with autism and Asperger syndrome. Multiple transcript variants encoding distinct isoforms have been identified for this gene. [provided by RefSeq, Oct 2009] (NCBI Entrez Gene Database, 54413)

Genes (4):
- NLGN3 (neuroligin 3)
- NLGN4X (neuroligin 4 X-linked)
- SHANK2 (SH3 and multiple ankyrin repeat domains 2)
- SHANK3 (SH3 and multiple ankyrin repeat domains 3)
